Gene set: Sensory Neuropathy
Species: Homo sapiens
Database: Enrichr library GeDiPNet 2023
Set type: genes associated with a disease
Resource: http://gedipnet.bicnirrh.res.in/

Genes (52):
AIFM1, ALAD, ALS2, AR, ARL6IP1, CACNA1A, COMP, CRAT, CTLA4, CYP27A1, DNASE1L3, DNMT1, DST, ERLIN2, FUS, FXN, GDAP1, GJB1, HLA-DPA1, HLA-DPB1, IARS2, MPV17, MPZ, MT-ATP6, NF2,
NOTCH3, PEX1, PEX5, PEX6, PLP1, PNPT1, PRPS1, PRTN3, PTPN22, RAB7A, SIGMAR1, SLC12A6, SLC52A2, SPG11, SPTLC3, TDP1, TFG, TGFB1, TIMM8A, TNXB, TOP3A, TRPV4, TTPA, TWNK, VHL,
VPS13A, XRCC4
